microRNA set: NONHSAG037989
Species: Homo sapiens
Database: miEAA, NPInter mature

microRNAs (3):
hsa-miR-142-3p, hsa-miR-219a-5p, hsa-miR-5590-3p
